Transcription factor: MYBL2 (MYB proto-oncogene like 2)
Species: Homo sapiens
Database: ChEA3 tissue library, all tissues
Content: genes co-expressed with the factor in samples of this tissue

Co-expressed genes (300):
E2F1, TRIM28, KIFC1, INCENP, LMNB2, KHSRP, CDCA5, MCM2, PTBP1, FOXM1, SSRP1, WDR5, EIF3B, ESPL1, RCC2, PRPF19, AHCY, U2AF2, ATAD3A, TEAD4, HDGF, POLD1, MCM4, LMNB1, VARS1,
NCAPD2, H2AX, DHX37, SMPD4, ALYREF, MCM7, PKMYT1, CAD, TCF3, HNRNPL, MAZ, UBE2S, HCFC1, HNRNPAB, MCM5, CDC25A, TOMM40, EIF4G1, RPL8, SRM, DDX54, CDT1, HNRNPUL1, NACC1, PES1,
PLK1, TFDP1, SAPCD2, LONP1, RCC1, RPSA, MYBBP1A, MRPL12, PPM1G, PARP1, TRAP1, ILF3, MCM3, SPINDOC, IRAK1, SHMT2, CARM1, SENP3, TACC3, PA2G4, IPO4, GCN1, TPX2, CDC20, NCAPG2,
LRRC59, TTLL12, KLRG2, HASPIN, SPAG5, THOP1, NOC2L, HNRNPF, TCOF1, FKBP4, ZMYND19, SNRPA, NUP210, CLUH, NELFB, CHAF1A, POLE, RANGAP1, CCT3, TCF19, TICRR, RAVER1, PRRC2A, FEN1, EEF2,
KIF2C, GATAD2A, ARHGAP11A, NME2, FBL, MKI67, FANCI, CHERP, YBX1, CCNF, TK1, EIF3C, DAZAP1, CCDC86, SNRPB, CHTF18, SMARCD2, RFWD3, NUP188, SLC1A5, KPNB1, ENTR1, NUP205, TIMELESS, MRPL37,
KIF22, ZNF598, DHFR, PRC1, CCNA2, EIF5A, CCT7, RAD54L, NCAPD3, TONSL, PPP5C, SF3B3, PRPF8, SRRT, SMG5, NPM3, PRMT1, SMARCD1, TUFM, RRM2, LIG1, SLC25A10, ATXN2L, JPT2, UPF1,
PFAS, CBX2, GANAB, PSMD3, TRAF7, SF3A2, NCAPH, MDC1, SERBP1, HIRA, RPL7A, PHB2, STRN4, STIP1, LARP1, EXO1, PCNA, ATAD2, PPP1R14B, DDX11, TYMS, FBXL19, UBTF, WDR4, MTHFD1,
PGAM5, ICMT, CLPTM1L, PHB1, KIF20A, ATAD3B, PABPC4, SACK1D, C1QBP, CSE1L, SHCBP1, RACGAP1, HNRNPD, DCAF15, CDC6, NUP153, RPS2P5, MTA2, PYCR1, PTPA, LRRC45, IQGAP3, MBD3, NSD2, PRELID1,
CLN6, RPS17, TAF15, INTS1, ISOC2, UBQLN4, DYNC2I2, TBCD, SLC4A2, PPAN, AARS1, RAC3, HNRNPM, PKN3, FUS, RANBP1, PRCC, HNRNPA3, NSUN2, EIF4H, MRPL4, SETD1A, SNRNP200, PRKDC, SAE1,
ADRM1, CNOT1, WDR62, POM121, UBA2, RRS1, NOLC1, NCAPG, PGAM1, TUBB4B, SAMD1, POLRMT, SMC4, AP3D1, PRKCSH, SF3B4, NONO, CCAR2, BUB1B, SMC1A, PKM, USP5, CDC45, RUMY4, BAG6,
CNOT3, NT5DC2, ZWINT, PPP6R1, GEMIN4, RPS2, PPRC1, TMPO, AURKB, HYOU1, RNF40, SCRIB, PTGES2, MTA1, UNG, NOP14, ALPG, KLF16, NOP9, TRIP13, REXO4, TOPBP1, POLA2, NCLN, SART1,
RPS10, RPLP0, TKT, RBM42, RRP1B, CCT4, PHF19, UBA1, RFC3, CDCA8, PRPS1, TMEM250, MRPS34, MCM6, RPL12, TUBB, KIF4A, ANP32B, CENPA, EEF1G, CEP55, AKT1S1, NOP2, TMEM201, DDB1
